negative regulation of transcription elongation by RNA polymerase II (GO:0034244)
Rattus norvegicus, miEAA, GO Annotations indirect mature

microRNAs (2):
rno-miR-7b, rno-miR-7a-5p
